Relations of Homo sapiens NDUFAB1 in MSigDB transcription factor motif sets, through Pathway Commons

NDUFAB1 has its expression controlled by MTF1.